# OLA1

Organism: Homo sapiens
Source: miEAA, miRTarBase mature

microRNAs (51):
hsa-miR-122-5p, hsa-miR-1267, hsa-miR-1270, hsa-miR-143-5p, hsa-miR-200a-5p, hsa-miR-200b-5p, hsa-miR-218-2-3p, hsa-miR-222-3p, hsa-miR-2681-3p, hsa-miR-26a-5p, hsa-miR-302b-5p, hsa-miR-302d-5p, hsa-miR-3134, hsa-miR-3135b, hsa-miR-3622b-5p, hsa-miR-3651, hsa-miR-3652, hsa-miR-3664-5p, hsa-miR-367-5p, hsa-miR-4423-5p, hsa-miR-4430, hsa-miR-4517, hsa-miR-4534, hsa-miR-4642, hsa-miR-4662a-5p,
hsa-miR-4683, hsa-miR-4693-3p, hsa-miR-4712-3p, hsa-miR-4762-5p, hsa-miR-504-3p, hsa-miR-548ao-5p, hsa-miR-548ax, hsa-miR-548c-3p, hsa-miR-5583-3p, hsa-miR-5585-5p, hsa-miR-5689, hsa-miR-5693, hsa-miR-5698, hsa-miR-578, hsa-miR-584-5p, hsa-miR-620, hsa-miR-627-3p, hsa-miR-6499-3p, hsa-miR-6501-5p, hsa-miR-6802-3p, hsa-miR-6832-3p, hsa-miR-744-3p, hsa-miR-758-5p, hsa-miR-8082, hsa-miR-877-3p,
hsa-miR-96-3p
